Organism: Homo sapiens
Source: Gene Ontology annotations
Aspect: biological process
Evidence codes: IEA electronic annotation; ISS sequence or structural similarity

Genes annotated directly (1):
- NR1H3 (nuclear receptor subfamily 1 group H member 3): involved in, ISS; IEA

GO term: negative regulation of secretion of lysosomal enzymes
Any process that decreases the rate, frequency or extent of secretion of lysosomal enzymes, the controlled release of lysosomal enzymes by a cell.
Identifier: GO:0090341
Parent terms: is a negative regulation of protein secretion; is a regulation of secretion of lysosomal enzymes
Regulates: negatively regulates secretion of lysosomal enzymes
